Organism: Rattus norvegicus
Source: Gene Ontology annotations
Aspect: biological process
Evidence codes: ISO sequence orthology

Genes annotated directly (3):
- Mir128-1 (microRNA 128-1): acts upstream of, ISO | involved in, ISO
- Mir128-2 (microRNA 128-2): acts upstream of, ISO | involved in, ISO
- Mir33 (microRNA 33): acts upstream of, ISO | involved in, ISO

Genes annotated directly: acts upstream of, ISO (4):
- Abca2 (ATP binding cassette subfamily A member 2)
- Mir206 (microRNA 206)
- Pla2g10 (phospholipase A2, group X)
- Srebf2 (sterol regulatory element binding transcription factor 2)

Genes annotated directly: involved in, ISO (20):
Mapk3, Mir9-1, Mir19b1, Irak1, Mir27b, Mir130b, Mir148a, Shh, Mir9-3, Mir19b2, Egf, Mir9-2, Mir17, Mir144, Apoe, Mir301b, Mir106a, Mir27a, Mir145, Mir93

GO term: negative regulation of cholesterol efflux
Any process that decreases the frequency, rate or extent of cholesterol efflux. Cholesterol efflux is the directed movement of cholesterol, cholest-5-en-3-beta-ol, out of a cell or organelle.
Identifier: GO:0090370
Parent terms: is a regulation of cholesterol efflux; is a negative regulation of cholesterol transport
Regulates: negatively regulates cholesterol efflux
